# intrinsic cardiomyopathy

Organism: Drosophila melanogaster
Source: Alliance of Genome Resources disease annotations
Evidence codes: IEA electronic annotation

A cardiomyopathy that is characterized as weakness in the muscle of the heart that is not due to an identifiable external cause.

Associated genes (20):
- CCT3 (Chaperonin containing TCP1 subunit 3): implicated, CEA (P{GD14084}unspecified) PMID:28963798; CEA (P{EP}CCT3<EP754>) PMID:28963798; CEA (P{KK108238}unspecified) PMID:28963798
- CCT4 (Chaperonin containing TCP1 subunit 4): implicated, CEA (P{KK108551}unspecified) PMID:28963798; CEA (P{GD11684}unspecified) PMID:28963798
- CCT5 (Chaperonin containing TCP1 subunit 5): implicated, CEA (P{GD13925}unspecified) PMID:28963798; CEA (P{KK108095}unspecified) PMID:28963798; CEA (P{lacW}CCT5<k06005>) PMID:28963798
- CCT6 (Chaperonin containing TCP1 subunit 6): implicated, CEA (P{KK108596}unspecified) PMID:28963798; CEA (P{GD13776}unspecified) PMID:28963798; CEA (P{lacW}CCT6<G0022>) PMID:28963798
- CCT7 (Chaperonin containing TCP1 subunit 7): implicated, CEA (P{GD13899}unspecified) PMID:28963798; CEA (P{SUPor-P}CCT7<KG01477>) PMID:28963798; CEA (P{KK101540}unspecified) PMID:28963798
- DAAM (Dishevelled Associated Activator of Morphogenesis): implicated via orthology, IEA based on Daam1 (Mmu)
- Mhc (Myosin heavy chain): marker via orthology, IEA based on MYH7 (Hsa)
- mRpS2 (mitochondrial ribosomal protein S2): implicated, CEA (P{EPgy2}mRpS2<EY10086>) PMID:21890737
- mRpS33 (mitochondrial ribosomal protein S33): implicated, CEA (PBac{WH}mRpS33<f01766>) PMID:21890737; CEA (P{KK109357}unspecified) PMID:21890737
- RpL27A (Ribosomal protein L27A): implicated, CEA (RpL27A<1>) PMID:21890737
- RpL5 (Ribosomal protein L5): implicated, CEA (RpL5<2d2>) PMID:21890737
- RpLP1 (Ribosomal protein LP1): implicated, CEA (P{lacW}RpLP1<beo>) PMID:21890737
- RpS13 (Ribosomal protein S13): implicated, CEA (P{lacW}RpS13<1>) PMID:21890737
- RpS15Aa (Ribosomal protein S15Aa): implicated, CEA (P{GD8827}unspecified) PMID:21890737
- RpS17 (Ribosomal protein S17): implicated, CEA (RpS17<6>) PMID:21890737
- RpS3 (Ribosomal protein S3): implicated, CEA (P{A92}RpS3<Plac92>) PMID:21890737; CEA (P{KK109080}unspecified) PMID:21890737
- RpS3A (Ribosomal protein S3A): implicated, CEA (Doc{}RpS3A<57g>) PMID:21890737
- RpS5a (Ribosomal protein S5a): implicated, CEA (P{GD14071}unspecified) PMID:21890737; CEA (RpS5a<1>) PMID:21890737
- Traf6 (TNF-receptor-associated factor 6): marker via orthology, IEA based on TRAF6 (Hsa)
- up (upheld): implicated, CEA (P{UAS-up.K75N}unspecified) PMID:32690703; CEA (P{UAS-up.E87K}unspecified) PMID:32690703; CEA (P{UAS-up.R81C}unspecified) PMID:32690703

Further genes annotated to more specific terms (261):
14-3-3epsilon, 5-HT2B, Acer, Act57B, Act88F, Actn, AIF, Alg10, alpha-Cat, ana3, Ance, Ance-2, Ance-3, Ance-4, Ance-5, Ank, Ank2, Ant2, arm, Atg6, Axn, bru3, bs, bt, bves,
Ca-alpha1D, Ca-beta, CalpA, CalpB, Cam, CaMKII, CanA-14F, CanB, CanB2, capt, Cat, CatB, Ccn, Cdk8, CG13018, CG13133, CG13367, CG13473, CG14740, CG15283, CG15651, CG1598, CG17928, CG18528, CG31715,
CG32281, CG3764, CG3803, CG42319, CG42376, CG4461, CG7394, CG7423, CG7497, cher, Cirl, Corin, COX6B, COX7A, COX7AL, COX7AL2, CrebB, Csl4, csw, CtsK2, CtsL1, CtsL2, CtsL4, Cyp18a1, Cyp303a1,
Cyp304a1, Cyp305a1, Cyp4d8, Dcp-1, Dcr-1, Decay, Delta, Desat1, Dg, dhd, Dip-C, Drice, Drp1, Dyb, Dys, eEF1alpha1, eEF1alpha2, Egfr, Egm, ERR, eya, Fhos, fliI, flr, Galphaq,
gpp, Gpxl, H15, ham, Ho, hpo, Hsp22, Hsp23, Hsp26, Hsp67Ba, Hsp67Bc, Ilk, inaC, InR, Irk1, Irk2, Itpr, jar, jp, KCNQ, kdn, l(2)efl, Lam, LamC, Lamp1,
lic, lwr, Lztr1, mbl, MED1, Mef2, Mi-2, mib1, mid, mIF3, mir-1, Mlc-c, Mlc1, Mlc2, Mlp84B, Mmp2, mnb, MnM, Mp, Mrtf, mt:ATPase6, Mtch, ND-49, ND-49L, ND-B14.5A,
ND-B14.5AL, nec, Nep3, Nepl12, Nepl14, Nepl5, Nepl7, Nos, Nurf-38, Octbeta1R, Octbeta2R, Octbeta3R, Ogdh, Orai, p120ctn, p53, pad, para, Pde9, ph-d, ph-p, phtm, Pkc53E, Pkcdelta, pnr,
Pp2B-14D, Ppcdc, Ppcs, pros, Psn, Pu, Rab1, Raf, RagC-D, Ras85D, Rbfox1, RhoGAP102A, RNaseZ, RpL3, Rtf1, RyR, S6k, Scgdelta, Scox, SdhA, SdhAL, SdhD, sei, Ser, sesB,
shg, Sirup, sls, SNF4Agamma, Snmp1, Snmp2, Sod2, Spn27A, Spn28B, Spn28Da, Spn28Db, Spn28F, Spn31A, Spn38F, Spn42Dc, Spn42Dd, Spn43Aa, Spn47C, Spn53F, Spn55B, Spn88Ea, Spn88Eb, spo, spok, Spps,
sqh, srl, ss, sta, Stat92E, stg1, Stim, stv, Su(H), sub, Sur, svp, Syn1, Tak1, Takl1, Taz, TfAP-2, Timp, tko, Tm1, Tm2, Tmem43, tmod, trp, TrpA1,
Trpgamma, trpl, Trx2, TrxT, tup, usp, Vinc, wry, wupA, YME1L, Zasp52

Identifier: DOID:0060036
Parent terms: is a cardiomyopathy
Child terms with annotated genes: arrhythmogenic right ventricular cardiomyopathy (13); left ventricular noncompaction (8); hypertrophic cardiomyopathy (100); dilated cardiomyopathy (193); long QT syndrome (12); restrictive cardiomyopathy (13)
